Organism: Candida parapsilosis CDC317
Source: Gene Ontology annotations
Aspect: biological process
Evidence codes: IEA electronic annotation

Genes annotated directly (1):
- CPAR2_401690 (ureidoglycolate hydrolase): acts upstream of or within, IEA

GO term: allantoin catabolic process
The chemical reactions and pathways resulting in the breakdown of allantoin, (2,5-dioxo-4-imidazolidinyl)urea.
Identifier: GO:0000256
Synonyms: allantoin assimilation; allantoin breakdown; allantoin catabolism; allantoin degradation
Parent terms: is a allantoin metabolic process; is a catabolic process
